Disease: erythropoietic protoporphyria
Species: Drosophila melanogaster
Database: Alliance of Genome Resources disease annotations
Description: An acute porphyria characterized by a deficiency in the enzyme ferrochelatase, leading to abnormally high levels of protoporphyrin in the tissue.
Identifier: DOID:13270
Synonyms: EPP; erythrohepatic protoporphyria; erythropoietic protoporphyrias; Ferrochelatase Deficiencies; Ferrochelatase Deficiency; Heme Synthetase Deficiencies
Parent terms: is a acute porphyria; is a Hepatic Porphyrias
Evidence codes: IEA electronic annotation

Associated genes (6):
- Alas (Aminolevulinate synthase): implicated via orthology, IEA based on ALAS2 (Hsa); IEA based on ALAS2 (Hsa), HEM1 (Sce)
- ClpX (Caseinolytic protease chaperone subunit): implicated via orthology, IEA based on CLPX (Hsa)
- CG31121 (uncharacterized protein): implicated via orthology, IEA based on Abcg2 (Mmu)
- Uros2 (Uroporphyrinogen III synthase 2): implicated via orthology, IEA based on HEM4 (Sce)
- FeCH (Ferrochelatase): implicated via orthology, IEA based on FECH (Hsa), Fech (Mmu)
- Uros1 (Uroporphyrinogen III synthase 1): implicated via orthology, IEA based on HEM4 (Sce)
